Organism: Sus scrofa
Source: Gene Ontology annotations
Aspect: biological process
Evidence codes: IEA electronic annotation

Complexes and other annotated entities (12):
- uncharacterized LOC100525309 (ENSSSCG00035010246.1): involved in, IEA
- sRNA (ENSSSCG00070022844.1): involved in, IEA
- uncharacterized LOC100525309 (ENSSSCG00040005777.1): involved in, IEA
- sRNA (ENSSSCG00070022841.1): involved in, IEA
- lncRNA (ENSSSCG00065028370.1): involved in, IEA
- uncharacterized LOC100525309 (ENSSSCG00030027737.1, ENSSSCG00060072529.1): involved in, IEA
- lncRNA (ENSSSCG00015081092.1): involved in, IEA
- lncRNA (ENSSSCG00050077374.1): involved in, IEA
- sRNA (ENSSSCG00070022848.1): involved in, IEA
- sRNA (ENSSSCG00070022845.1): involved in, IEA
- uncharacterized LOC100525309 (ENSSSCG00055007163.1): involved in, IEA
- lncRNA (ENSSSCG00025063880.1): involved in, IEA

GO term: regulation of eye photoreceptor cell development
Any process that modulates the frequency, rate or extent of eye photoreceptor development.
Identifier: GO:0042478
Synonyms: regulation of eye photoreceptor development
Parent terms: is a regulation of photoreceptor cell differentiation; is a regulation of cell development
Regulates: regulates eye photoreceptor cell development
